GO term: neuronal dense core vesicle
Species: Homo sapiens
Database: Gene Ontology annotations
Description: A dense core vesicle (granule) that is part of a neuron. These vesicles typically contain neuropeptides. They can be found in all parts of neurons, including the soma, dendrites, axonal swellings (varicosities) and synaptic terminals.
Identifier: GO:0098992
Parent terms: is a dense core granule
Child terms with annotated genes: neuronal dense core vesicle membrane (4); neuronal dense core vesicle lumen (6)
Aspect: cellular component
Evidence codes: IDA direct assay; IEA electronic annotation; ISS sequence or structural similarity

Genes annotated directly (7):
- KIF1A (kinesin family member 1A): located in, ISS
- PDYN (prodynorphin): is active in, IDA (part of hippocampal mossy fiber to CA3 synapse) PMID:10098940
- SYT4 (synaptotagmin 4): located in, ISS
- VPS13A (vacuolar protein sorting 13 homolog A): located in, IEA
- NPY (neuropeptide Y): located in, ISS; IEA
- DMXL2 (Dmx like 2): located in, IEA
- CHGA (chromogranin A): located in, ISS; IEA

Genes annotated directly: is active in, IEA (18):
- SCG2 (secretogranin II)
- CALCA (calcitonin related polypeptide alpha)
- GNAI2 (G protein subunit alpha i2)
- TAC1 (tachykinin precursor 1)
- PLCB2 (phospholipase C beta 2)
- BDNF (brain derived neurotrophic factor)
- P2RX2 (purinergic receptor P2X 2)
- AVP (arginine vasopressin)
- NPFF (neuropeptide FF-amide peptide precursor)
- SST (somatostatin)
- ADRB1 (adrenoceptor beta 1)
- OXT (oxytocin/neurophysin I prepropeptide)
- APP (amyloid beta precursor protein)
- DVL1 (dishevelled segment polarity protein 1)
- FZD8 (frizzled class receptor 8)
- ADRB2 (adrenoceptor beta 2)
- CACNA2D1 (calcium voltage-gated channel auxiliary subunit alpha2delta 1)
- OPRD1 (opioid receptor delta 1)

Further genes annotated to more specific terms (6):
GHRL, SYT5, CADPS, IGF1, HCRT, PENK
